Organism: Rattus norvegicus
Source: Reactome, Enrichment Map gene sets
Note: members projected from human orthologs

Genes (36):
Ctbp1, Ctbp2, Dnttip1, Eed, ENSRNOG00000062927, ENSRNOG00000066901, Ezh2, H2ab2, H2ac10, H2ac18, H2ac4, H2aj, H2ax, H2az2, H2bc1, H2bc12, H2bc27, H3c15, H3f3b, H4c1, Hdac1, Hdac2, Hist1h2bc, Hist1h2bo, Hist1h2bq,
Kdm1a, Kmt5a, Mphosph8, Rbbp7, Sirt1, Smarca4, Suz12, Tle1, Twist1, Zeb1, Zmym2

Pathway: Negative Regulation of CDH1 Gene Transcription
Identifier: 10187131
